Group 3 Innate Lymphoid Cell, human - Thoracic Thymus
Homo sapiens, Enrichr library HuBMAP ASCTplusB augmented 2022

Set type: marker genes of a cell type
Resource: https://hubmapconsortium.github.io/ccf-asct-reporter/

Genes (107):
- GRAP2 (GRB2 related adaptor protein 2)
- STMN3 (stathmin 3)
- ANKRD36BP2 (ankyrin repeat domain 36B pseudogene 2)
- MPHOSPH9 (M-phase phosphoprotein 9)
- C5orf58 (chromosome 5 open reading frame 58)
- TRBV23-1 (T cell receptor beta variable 23-1 (non-functional))
- CD38 (CD38 molecule)
- CD5 (CD5 molecule)
- SMIM24 (small integral membrane protein 24)
- PLXDC1 (plexin domain containing 1)
- CD28 (CD28 molecule)
- NREP (neuronal regeneration related protein)
- PXYLP1 (2-phosphoxylose phosphatase 1)
- LRRN1 (leucine rich repeat neuronal 1)
- LPXN (leupaxin)
- SIT1 (signaling threshold regulating transmembrane adaptor 1)
- RGL4 (ral guanine nucleotide dissociation stimulator like 4)
- PRF1 (perforin 1)
- LAIR1 (leukocyte associated immunoglobulin like receptor 1)
- TENM1 (teneurin transmembrane protein 1)
- TSKS (testis specific serine kinase substrate)
- ICOS (inducible T cell costimulator)
- MKRN3 (makorin ring finger protein 3)
- PVRIG (PVR related immunoglobulin domain containing)
- TMEM71 (transmembrane protein 71)
- RHPN1 (rhophilin Rho GTPase binding protein 1)
- FAM169A (family with sequence similarity 169 member A)
- EFNA1 (ephrin A1)
- FSD1 (fibronectin type III and SPRY domain containing 1)
- TBC1D10C (TBC1 domain family member 10C)
- PCSK4 (proprotein convertase subtilisin/kexin type 4)
- MAL (mal, T cell differentiation protein (MAL blood group))
- NUCB2 (nucleobindin 2)
- CHI3L2 (chitinase 3 like 2)
- OXNAD1 (oxidoreductase NAD binding domain containing 1)
- TRGV3 (T cell receptor gamma variable 3)
- S100A4 (S100 calcium binding protein A4)
- RFLNB (refilin B)
- TESPA1 (thymocyte expressed, positive selection associated 1)
- FYB1 (FYN binding protein 1)
- ADAM22 (ADAM metallopeptidase domain 22)
- GIMAP7 (GTPase, IMAP family member 7)
- CD3G (CD3 gamma subunit of T-cell receptor complex)
- KRT86 (keratin 86)
- ZNF704 (zinc finger protein 704)
- TMSB15B (thymosin beta 15B)
- LTB (lymphotoxin beta)
- RGS10 (regulator of G protein signaling 10)
- STING1 (stimulator of interferon response cGAMP interactor 1)
- TRIM9 (tripartite motif containing 9)
- KLRB1 (killer cell lectin like receptor B1)
- PLAAT4 (phospholipase A and acyltransferase 4)
- DGKA (diacylglycerol kinase alpha)
- CD52 (CD52 molecule)
- CD2 (CD2 molecule)
- LST1 (leukocyte specific transcript 1)
- IL7R (interleukin 7 receptor)
- LRRC2 (leucine rich repeat containing 2)
- TRAT1 (T cell receptor associated transmembrane adaptor 1)
- ALOX5AP (arachidonate 5-lipoxygenase activating protein)
- MPZL2 (myelin protein zero like 2)
- CD69 (CD69 molecule)
- AOAH (acyloxyacyl hydrolase)
- LIME1 (Lck interacting transmembrane adaptor 1)
- TRBV5-4 (T cell receptor beta variable 5-4)
- HPGD (15-hydroxyprostaglandin dehydrogenase)
- OLFM2 (olfactomedin 2)
- SERINC5 (serine incorporator 5)
- EPHX2 (epoxide hydrolase 2)
- AIF1 (allograft inflammatory factor 1)
- TNFSF8 (TNF superfamily member 8)
- LAT (linker for activation of T cells)
- AQP3 (aquaporin 3 (Gill blood group))
- HENMT1 (HEN methyltransferase 1)
- CFP (complement factor properdin)
- S100B (S100 calcium binding protein B)
- UBASH3A (ubiquitin associated and SH3 domain containing A)
- PTPRCAP (protein tyrosine phosphatase receptor type C associated protein)
- JAKMIP2 (janus kinase and microtubule interacting protein 2)
- RAC2 (Rac family small GTPase 2)
- CORO1A (coronin 1A)
- IL2RG (interleukin 2 receptor subunit gamma)
- TRGV2 (T cell receptor gamma variable 2)
- SIRPG (signal regulatory protein gamma)
- CD3D (CD3 delta subunit of T-cell receptor complex)
- TMIGD2 (transmembrane and immunoglobulin domain containing 2)
- TC2N (tandem C2 domains, nuclear)
- SH2D2A (SH2 domain containing 2A)
- ALDH5A1 (aldehyde dehydrogenase 5 family member A1)
- JAML (junction adhesion molecule like)
- HRH2 (histamine receptor H2)
- SPN (sialophorin)
- CD7 (CD7 molecule)
- NAP1L3 (nucleosome assembly protein 1 like 3)
- PLCH1 (phospholipase C eta 1)
- SELPLG (selectin P ligand)
- RTP4 (receptor transporter protein 4)
- ADGRE1 (adhesion G protein-coupled receptor E1)
- SLAMF1 (signaling lymphocytic activation molecule family member 1)
- CRTAM (cytotoxic and regulatory T cell molecule)
- IL2RB (interleukin 2 receptor subunit beta)
- RAB9B (RAB9B, member RAS oncogene family)
- SIRPB1 (signal regulatory protein beta 1)
- HCST (hematopoietic cell signal transducer)
- SLA (Src like adaptor)
- TRBV20-1 (T cell receptor beta variable 20-1)
- TRDC (T cell receptor delta constant)
